# PRUNE

Organism: Homo sapiens
Source: Harmonizome dataset Pathway Commons Protein-Protein Interactions
Set type: interacting protein
Association: protein-protein associations from low-throughput or high-throughput protein-protein interaction data
Measurement: association by data aggregation

prune exopolyphosphatase. This gene encodes a member of the DHH protein superfamily of phosphoesterases. This protein has been found to function as both a nucleotide phosphodiesterase and an exopolyphosphatase. This protein is believed to stimulate cancer progression and metastases through the induction of cell motility. A pseuodgene has been identified on chromosome 13. Alternative splicing results in multiple transcript variants. [provided by RefSeq, Dec 2014] (NCBI Entrez Gene Database, 58497)

Genes (14):
AXIN2, PPP1R2, NME1, UBC, GSK3B, AXIN1, PPP1CA, ELAVL1, FRAT1, FRAT2, CLASP2, GSKIP, EPB41L3, DYNLL1

Link: http://www.ncbi.nlm.nih.gov/gene/58497
